Organism: Homo sapiens
Source: miEAA, GO Annotations indirect mature

microRNAs (3):
hsa-miR-93-3p, hsa-miR-204-5p, hsa-miR-21-5p

microRNA set: phytanic acid metabolic process (GO:1903512)
